Structure: inner stripe of outer medulla
Species: Mus musculus
Database: Alliance of Genome Resources curated wild-type expression
Identifier: EMAPA:29675
Parent terms: part of outer renal medulla
Child terms with annotated genes: loop of Henle of inner stripe of outer medulla (76)
Aspect: anatomical structure

Genes expressed here (79):
- Slc12a1 (solute carrier family 12, member 1): (TS28, RNA in situ) PMID:7573490; (TS28, RNA in situ)
- Aldoa (aldolase A, fructose-bisphosphate): (TS28, RNA in situ)
- Umod (uromodulin): (TS28, immunohistochemistry); (TS28, RNA in situ)
- Slc19a1 (solute carrier family 19 (folate transporter), member 1): (TS28, RNA in situ)
- Dld (dihydrolipoamide dehydrogenase): (TS28, RNA in situ)
- Cdh11 (cadherin 11): (TS28, RNA in situ)
- Ccnd1 (cyclin D1): (TS28, RNA in situ)
- Gpi1 (glucose-6-phosphate isomerase 1): (TS28, RNA in situ)
- Slc5a1 (solute carrier family 5 (sodium/glucose cotransporter), member 1): (TS28, RNA in situ)
- Pax8 (paired box 8): (TS28, RNA in situ)
- Dlst (dihydrolipoamide S-succinyltransferase): (TS28, RNA in situ)
- Mt1 (metallothionein 1): (TS28, RNA in situ)
- Slc4a11 (solute carrier family 4, sodium bicarbonate transporter-like, member 11): (TS28, RNA in situ)
- Prdx1 (peroxiredoxin 1): (TS28, RNA in situ)
- C1qbp (complement component 1, q subcomponent binding protein): (TS28, RNA in situ)
- Anpep (alanyl aminopeptidase, membrane): (TS28, RNA in situ)
- Ube4b (ubiquitination factor E4B): (TS28, RNA in situ)
- Lamb1 (laminin B1): (TS28, RNA in situ)
- Itga7 (integrin alpha 7): (TS28, RNA in situ)
- Klhdc8a (kelch domain containing 8A): (TS28, RNA in situ)
- Fabp3 (fatty acid binding protein 3, muscle and heart): (TS28, RNA in situ)
- Cyp2j6 (cytochrome P450, family 2, subfamily j, polypeptide 6): (TS28, RNA in situ)
- Aqp11 (aquaporin 11): (TS28, RNA in situ)
- Bsnd (barttin CLCNK type accessory beta subunit): (TS28, RNA in situ)
- Tpi1 (triosephosphate isomerase 1): (TS28, RNA in situ)
- Pter (phosphotriesterase related): (TS28, RNA in situ)
- Uqcrc1 (ubiquinol-cytochrome c reductase core protein 1): (TS28, RNA in situ)
- Sorl1 (sortilin-related receptor, LDLR class A repeats-containing): (TS28, RNA in situ)
- Aldh1l1 (aldehyde dehydrogenase 1 family, member L1): (TS28, RNA in situ)
- Plau (plasminogen activator, urokinase): (TS28, RNA in situ)
- Ptch1 (patched 1): (TS28, RNA in situ)
- Ugt1a6b (UDP glucuronosyltransferase 1 family, polypeptide A6B): (TS28, RNA in situ)
- Slc5a3 (solute carrier family 5 (inositol transporters), member 3): (TS28, RNA in situ)
- Rbm47 (RNA binding motif protein 47): (TS28, RNA in situ)
- Atp6v1e1 (ATPase, H+ transporting, lysosomal V1 subunit E1): (TS28, RNA in situ)
- Gpx6 (glutathione peroxidase 6): (TS28, RNA in situ)
- Clcnkb (chloride channel, voltage-sensitive Kb): (TS28, RNA in situ)
- Slc25a5 (solute carrier family 25 (mitochondrial carrier, adenine nucleotide translocator), member 5): (TS28, RNA in situ)
- Slc25a3 (solute carrier family 25 (mitochondrial carrier, phosphate carrier), member 3): (TS28, RNA in situ)
- Negr1 (neuronal growth regulator 1): (TS28, RNA in situ)
- Spp1 (secreted phosphoprotein 1): (TS28, RNA in situ)
- Mdh1 (malate dehydrogenase 1, NAD (soluble)): (TS28, RNA in situ)
- Ttr (transthyretin): (TS28, RNA in situ)
- Trmt10c (tRNA methyltransferase 10C, mitochondrial RNase P subunit): (TS28, RNA in situ)
- Coxfa4 (cytochrome c oxidase associated subunit FA4): (TS28, RNA in situ)
- Aard (alanine and arginine rich domain containing protein): (TS28, RNA in situ)
- Ca4 (carbonic anhydrase 4): (TS28, RNA in situ)
- Clcnka (chloride channel, voltage-sensitive Ka): (TS28, RNA in situ)
- Cldn10 (claudin 10): (TS28, RNA in situ)
- Aqp1 (aquaporin 1): (TS28, RNA in situ); (TS28, immunohistochemistry)
- Ezr (ezrin): (TS28, RNA in situ)
- Slc16a7 (solute carrier family 16 (monocarboxylic acid transporters), member 7): (TS28, RNA in situ)
- Zfp7 (zinc finger protein 7): (TS28, RNA in situ)
- Slc6a13 (solute carrier family 6 (neurotransmitter transporter, GABA), member 13): (TS28, RNA in situ)
- Mtcl1 (microtubule crosslinking factor 1): (TS28, RNA in situ)
- Lig1 (ligase I, DNA, ATP-dependent): (TS28, RNA in situ)
- Atp1b1 (ATPase, Na+/K+ transporting, beta 1 polypeptide): (TS28, RNA in situ)
- Slc17a3 (solute carrier family 17 (sodium phosphate), member 3): (TS28, RNA in situ)
- Gad1 (glutamate decarboxylase 1): (TS28, RNA in situ)
- Col18a1 (collagen, type XVIII, alpha 1): (TS28, RNA in situ)
- Slc9a3 (solute carrier family 9 (sodium/hydrogen exchanger), member 3): (TS28, RNA in situ)
- Hhex (hematopoietically expressed homeobox): (TS28, RNA in situ)
- Hoxa13 (homeobox A13): (TS28, RNA in situ)
- Agt (angiotensinogen): (TS28, RNA in situ) PMID:9039002
- Kcnj1 (potassium inwardly-rectifying channel, subfamily J, member 1): (TS28, RNA in situ)
- Ugt2b34 (UDP glucuronosyltransferase 2 family, polypeptide B34): (TS28, RNA in situ)
- Ctnna1 (catenin alpha 1): (TS28, RNA in situ)
- Ctnnb1 (catenin beta 1): (TS28, RNA in situ)
- Ly6a (lymphocyte antigen 6 family member A): (TS28, RNA in situ)
- Slc6a18 (solute carrier family 6 (neurotransmitter transporter), member 18): (TS28, RNA in situ)
- Uqcrh (ubiquinol-cytochrome c reductase hinge protein): (TS28, RNA in situ)
- Ap1m2 (adaptor protein complex AP-1, mu 2 subunit): (TS28, RNA in situ)
- Aldh9a1 (aldehyde dehydrogenase 9, subfamily A1): (TS28, RNA in situ)
- Me3 (malic enzyme 3, NADP(+)-dependent, mitochondrial): (TS28, RNA in situ)
- Acsl1 (acyl-CoA synthetase long-chain family member 1): (TS28, RNA in situ)
- Actc1 (actin, alpha, cardiac muscle 1): (TS28, RNA in situ)
- Slc14a2 (solute carrier family 14 (urea transporter), member 2): (TS28, RNA in situ)
- Fxyd2 (FXYD domain-containing ion transport regulator 2): (TS28, RNA in situ)
- Pkd2 (polycystin 2, transient receptor potential cation channel): (TS28, immunohistochemistry) PMID:10409293

Further genes annotated to more specific terms (3):
Tnnc1 Gprc5a Scin
